Organism: Sus scrofa
Source: Gene Ontology annotations
Aspect: biological process
Evidence codes: IEA electronic annotation

Genes annotated directly (2):
- THTPA: involved in, IEA
- TPK1 (thiamin pyrophosphokinase 1): involved in, IEA

GO term: thiamine metabolic process
The chemical reactions and pathways involving thiamine (vitamin B1), a water soluble vitamin present in fresh vegetables and meats, especially liver.
Identifier: GO:0006772
Synonyms: thiamin metabolic process; thiamin metabolism; thiamine metabolism; vitamin B1 metabolic process; vitamin B1 metabolism
Parent terms: is a primary alcohol metabolic process; is a thiamine-containing compound metabolic process
Child terms with annotated genes: thiamine biosynthetic process (1)
